Gene set: Low-set, posteriorly rotated ears
Species: Homo sapiens
Database: Enrichr library DisGeNET
Set type: genes associated with a disease
Resource: https://www.disgenet.org

Genes (148):
- A2ML1 (alpha-2-macroglobulin like 1)
- ACAN (aggrecan)
- ALX1 (ALX homeobox 1)
- ARID1B (AT-rich interaction domain 1B)
- B9D1 (B9 domain containing 1)
- B9D2 (B9 domain containing 2)
- BAZ1B (bromodomain adjacent to zinc finger domain 1B)
- BCOR (BCL6 corepressor)
- BRAF (B-Raf proto-oncogene, serine/threonine kinase)
- CAMKMT (calmodulin-lysine N-methyltransferase)
- CANT1 (calcium activated nucleotidase 1)
- CC2D2A (coiled-coil and C2 domain containing 2A)
- CD96 (CD96 molecule)
- CEP290 (centrosomal protein 290)
- CHD7 (chromodomain helicase DNA binding protein 7)
- CLIP2 (CAP-Gly domain containing linker protein 2)
- COG1 (component of oligomeric golgi complex 1)
- COL1A1 (collagen type I alpha 1 chain)
- CSPP1 (centrosome and spindle pole associated protein 1)
- CTNND2 (catenin delta 2)
- DHCR24 (24-dehydrocholesterol reductase)
- DHCR7 (7-dehydrocholesterol reductase)
- DHODH (dihydroorotate dehydrogenase (quinone))
- DZIP1L (DAZ interacting zinc finger protein 1 like)
- EED (embryonic ectoderm development)
- ELN (elastin)
- ERCC1 (ERCC excision repair 1, endonuclease non-catalytic subunit)
- ERF (ETS2 repressor factor)
- ERMARD (ER membrane associated RNA degradation)
- EXT1 (exostosin glycosyltransferase 1)
- EZH2 (enhancer of zeste 2 polycomb repressive complex 2 subunit)
- FGD1 (FYVE, RhoGEF and PH domain containing 1)
- FGFR1 (fibroblast growth factor receptor 1)
- FGFR2 (fibroblast growth factor receptor 2)
- FLI1 (Fli-1 proto-oncogene, ETS transcription factor)
- FRAS1 (Fraser extracellular matrix complex subunit 1)
- FREM2 (FRAS1 related extracellular matrix 2)
- GABRD (gamma-aminobutyric acid type A receptor subunit delta)
- GBA1 (glucosylceramidase beta 1)
- GLE1 (GLE1 RNA export mediator)
- GLI3 (GLI family zinc finger 3)
- GPC3 (glypican 3)
- GPC4 (glypican 4)
- GRIP1 (glutamate receptor interacting protein 1)
- GTF2I (general transcription factor IIi)
- GTF2IRD1 (GTF2I repeat domain containing 1)
- HBA1 (hemoglobin subunit alpha 1)
- HBA2 (hemoglobin subunit alpha 2)
- HDAC8 (histone deacetylase 8)
- HSPG2 (heparan sulfate proteoglycan 2)
- HYLS1 (HYLS1 centriolar and ciliogenesis associated)
- INSR (insulin receptor)
- KAT6B (lysine acetyltransferase 6B)
- KCNAB2 (potassium voltage-gated channel subfamily A regulatory beta subunit 2)
- KIF7 (kinesin family member 7)
- KMT2A (lysine methyltransferase 2A)
- KRAS (KRas proto-oncogene, GTPase)
- LETM1 (leucine zipper and EF-hand containing transmembrane protein 1)
- LIG4 (DNA ligase 4)
- LIMK1 (LIM domain kinase 1)
- LZTR1 (leucine zipper like post translational regulator 1)
- MAP2K1 (mitogen-activated protein kinase kinase 1)
- MAP2K2 (mitogen-activated protein kinase kinase 2)
- MKS1 (MKS transition zone complex subunit 1)
- MVK (mevalonate kinase)
- MYH3 (myosin heavy chain 3)
- NAA10 (N-alpha-acetyltransferase 10, NatA catalytic subunit)
- NELFA (negative elongation factor complex member A)
- NF1 (neurofibromin 1)
- NIPBL (NIPBL cohesin loading factor)
- NPHP1 (nephrocystin 1)
- NRAS (NRAS proto-oncogene, GTPase)
- NSD1 (nuclear receptor binding SET domain protein 1)
- NSD2 (nuclear receptor binding SET domain protein 2)
- NSUN2 (NOP2/Sun RNA methyltransferase 2)
- NXN (nucleoredoxin)
- OCRL (OCRL inositol polyphosphate-5-phosphatase)
- OTX2 (orthodenticle homeobox 2)
- PEX1 (peroxisomal biogenesis factor 1)
- PEX10 (peroxisomal biogenesis factor 10)
- PEX11B (peroxisomal biogenesis factor 11 beta)
- PEX12 (peroxisomal biogenesis factor 12)
- PEX13 (peroxisomal biogenesis factor 13)
- PEX14 (peroxisomal biogenesis factor 14)
- PEX16 (peroxisomal biogenesis factor 16)
- PEX19 (peroxisomal biogenesis factor 19)
- PEX2 (peroxisomal biogenesis factor 2)
- PEX26 (peroxisomal biogenesis factor 26)
- PEX3 (peroxisomal biogenesis factor 3)
- PEX5 (peroxisomal biogenesis factor 5)
- PEX6 (peroxisomal biogenesis factor 6)
- PIGN (phosphatidylinositol glycan anchor biosynthesis class N)
- PKHD1 (PKHD1 ciliary IPT domain containing fibrocystin/polyductin)
- PPM1B (protein phosphatase, Mg2+/Mn2+ dependent 1B)
- PRDM16 (PR/SET domain 16)
- PREPL (prolyl endopeptidase like)
- PRRX1 (paired related homeobox 1)
- PTPN11 (protein tyrosine phosphatase non-receptor type 11)
- RAB18 (RAB18, member RAS oncogene family)
- RAB3GAP1 (RAB3 GTPase activating protein catalytic subunit 1)
- RAB3GAP2 (RAB3 GTPase activating non-catalytic protein subunit 2)
- RAD21 (RAD21 cohesin complex component)
- RAF1 (Raf-1 proto-oncogene, serine/threonine kinase)
- RASA2 (RAS p21 protein activator 2)
- RBM8A (RNA binding motif protein 8A)
- RECQL4 (RecQ like helicase 4)
- RERE (arginine-glutamic acid dipeptide repeats)
- RFC2 (replication factor C subunit 2)
- RIT1 (Ras like without CAAX 1)
- RMRP (RNA component of mitochondrial RNA processing endoribonuclease)
- ROR2 (ROR family WNT receptor 2)
- RPGRIP1 (RPGR interacting protein 1)
- RPGRIP1L (RPGRIP1 like)
- RRAS (RAS related)
- SEMA3E (semaphorin 3E)
- SEMA5A (semaphorin 5A)
- SETD5 (SET domain containing 5)
- SHOC2 (SHOC2 leucine rich repeat scaffold protein)
- SKI (SKI proto-oncogene)
- SLC25A24 (solute carrier family 25 member 24)
- SLC26A2 (solute carrier family 26 member 2)
- SLC3A1 (solute carrier family 3 member 1)
- SMC1A (structural maintenance of chromosomes 1A)
- SMC3 (structural maintenance of chromosomes 3)
- SMOC1 (SPARC related modular calcium binding 1)
- SOS1 (SOS Ras/Rac guanine nucleotide exchange factor 1)
- SOS2 (SOS Ras/Rho guanine nucleotide exchange factor 2)
- SPRED1 (sprouty related EVH1 domain containing 1)
- SUZ12 (SUZ12 polycomb repressive complex 2 subunit)
- TBC1D20 (TBC1 domain family member 20)
- TBCE (tubulin folding cofactor E)
- TBL2 (transducin beta like 2)
- TBR1 (T-box brain transcription factor 1)
- TCTN2 (tectonic family member 2)
- TFAP2A (transcription factor AP-2 alpha)
- TGDS (TDP-glucose 4,6-dehydratase)
- TMCO1 (transmembrane and coiled-coil domains 1)
- TMEM107 (transmembrane protein 107)
- TMEM138 (transmembrane protein 138)
- TMEM216 (transmembrane protein 216)
- TMEM231 (transmembrane protein 231)
- TMEM237 (transmembrane protein 237)
- TMEM67 (transmembrane protein 67)
- TRPS1 (transcriptional repressor GATA binding 1)
- UMPS (uridine monophosphate synthetase)
- WDPCP (WD repeat containing planar cell polarity effector)
- XYLT1 (xylosyltransferase 1)
- ZNF423 (zinc finger protein 423)
